Phenotype: endothelial to hematopoietic transition
Species: Danio rerio
Database: ZFIN single-gene phenotypes, by affected structure or process
Description: The generation of hematopoietic stem cells from hemogenic endothelial cells by a process that includes tight-junction dissolution and loss of cell polarity followed by delamination from the endothelium.
Identifier: GO:0098508
Parent terms: is a cell morphogenesis; is a delamination
Aspect: biological process

Genes whose perturbation gives this phenotype (4):
- ddx41 (DEAD-box helicase 41): (increased rate) ddx41<sa14887/sa14887>; ko09Tg/ko09Tg; la2Tg/la2Tg ZDB-PUB-210303-11
- f2r (coagulation factor II thrombin receptor): (increased occurrence) WT + MO1-f2r ZDB-PUB-120424-23; (increased occurrence) WT + MO2-f2r ZDB-PUB-120424-23
- adora2b (adenosine A2b receptor): (decreased process quality) la116Tg + MO1-adora2b ZDB-PUB-150415-3
- runx1 (RUNX family transcription factor 1): (disrupted) runx1<hg1/hg1>; s843Tg ZDB-PUB-180624-3
